Organism: Mus musculus
Source: miEAA, miRPathDB GO Cellular component mature

microRNAs (1):
mmu-miR-653-5p

microRNA set: cell body fiber
